Organism: Homo sapiens
Source: Enrichr library Rummagene transcription factors
Set type: gene sets mined from supplementary tables of open-access papers
Resource: https://rummagene.com/

Genes (125):
FBXO9, UNG, CLSPN, TAOK3, HOXA7, TUG1, CBX3, PPP1R9B, PRIM1, DNAJC11, STAG1, USP49, RHD, MIER1, ARRB2, STAG3, ID3, HMBOX1, ZMYM2, SH3KBP1, RBBP6, INTS9, OSBPL7, HNRNPA1L3, PPP1CC,
LGALS1, FAU, RAD51, ERG, SRSF2, TRIB1, SP2, GPC2, ITPR1, KPNB1, PRMT1, MCM4, NOP10, TRIM28, PRRT2, CTDSP1, SLC38A2, DAXX, TREX2, VEGFB, RANBP1, POLA2, HNRNPA1, IPO9, RHCE,
ATXN3, SASS6, DDX17, EZH2, PPP2R5E, EIF5A, GPD1L, HNRNPD, CBX4, CBX5, DGCR8, HNRNPA1L2, PHF13, CXXC1, E2F1, UBA1, ZNF362, PPP1R8, STAG2, TRIM27, NFYC, BAHD1, PDZD11, PRRC2C, WASF2,
TMUB2, CSRNP1, FGF9, NRP2, HOXA9, POLE2, SMAD6, ARPC1A, ARID4A, PATZ1, HR, RNF121, RMI2, ZFP36L2, EIF5AL1, ERH, UXT, RPS6KA3, ZEB2, THAP11, E2F3, SRSF1, CA2, SLBP, RAB11B,
OSBPL9, CRLS1, OBI1, PCNA, FCF1, ZDHHC17, RPA2, PRKDC, APLN, ZNF513, ACTN4, HNRNPA2B1, FBXO5, HNRNPA3, HOXB9, PRKACA, SREK1, LIF, NUP153, KPNA6, CTPS2, LYAR, BORA, PKN2, DBR1

Gene list: PMC6157899-pgen.1007642.s019.xlsx-E2F1 Q4 Leading Edge-Unnamed 6 E2F1
Study: PMC6157899
